MP_INCREASED_GRIP_STRENGTH
Mus musculus, MSigDB 2026.2.Mm, Mammalian Phenotype Ontology

greater ability to grasp and hold objects, often measured as time spent hanging from an object or wire

Exact source: MP:0010052

Members (202):
2310022B05Rik 4921536K21Rik A1cf Abcb9 Abhd15 Acad11 Acnat2 Acsbg2 Adamtsl5 Adpgk Ago3 Ahcy Akr1b8 Aldh1b1 Alk Amigo2 Arfgap3 Armh3 Armh4 Bag3 Bcl2l11 Bdkrb1 Camsap1 Cbx2 Ccdc117
Ccdc122 Ccdc134 Ccdc50 Ccdc85a Ccl25 Cd200 Cd300a Cd55b Cdc20 Cfap53 Chchd10 Chp2 Chrnb4 Cib1 Cited4 Cldn12 Clip2 Cnot10 Col24a1 Cstf3 Cttnbp2 Ddah1 Decr2 Defb14 Dhx37
Dlg4 Dmgdh Dnaja1 Dnmt3a Dop1b Dpm1 Dync1li1 Edc4 Eid2b Eif4b Ell2 Elmo1 Espnl Fam161a Fam227b Fbxo28 Fbxo47 Fbxw9 Foxb2 Gm7694 Gmnc Gnb4 Golt1b Gpa33 Gyg1
Hsd17b4 Hsp90aa1 Htt Ifi27 Ift56 Ik Il1r2 Ints3 Itga8 Kcnc3 Kif3b Klhl18 Klrb1 Kndc1 Lamc3 Lats1 Ldlr Lgr5 Lin54 Lpcat2 Lpin1 Lrmda Lurap1 Lyplal1 Macroh2a2
Maf Map7d1 Mbip Mcm4 Mrpl23 Mstn Mto1 Ndfip2 Ndufa8 Nelfe Nfkbil1 Nodal Npc1 Nphp3 Nrbp1 Nsl1 Nup35 Nxn Ogdh Orc1 Oscar Papolg Pcx Pianp Pierce1
Pitx2 Pkmyt1 Pla2g4e Pls3 Pole3 Polq Polr1d Ppm1n Prmt9 Psen1 Psg16 Pth1r Rab8a Rbmx Ric1 Rnaset2b Rnf10 Rph3a Rundc3a Rxylt1 Sbspon Sec31a Sel1l3 Serpina3i Setdb2
Sfxn5 Sgms1 Shc4 Shisal2a Slc17a1 Slc20a2 Slc22a17 Slc24a3 Slc24a5 Slc25a10 Slc25a24 Slc39a10 Slc5a7 Slc6a7 Snx12 Snx14 Spats2 Spr Srbd1 Stimate Stx3 Syn3 Syne2 Taco1 Taf13
Taf5 Tango2 Tent5c Tep1 Tfap2b Tfpi2 Thap1 Thoc3 Tigd3 Tmem116 Tmem67 Traf6 Trim29 Trpm6 Tsen54 Ube2o Ubxn7 Usp19 Vps51 Vps9d1 Xbp1 Zdhhc22 Zfp202 Zfp84 Zftraf1
Zmat5 Znhit2
